Relations of Homo sapiens SLC2A14 in MSigDB transcription factor motif sets, through Pathway Commons

SLC2A14 has its expression controlled by PAX2; PBX1.